Organism: Bos taurus
Source: Gene Ontology annotations
Aspect: biological process
Evidence codes: IEA electronic annotation; ISS sequence or structural similarity

Genes annotated directly (2):
- SLC36A4 (solute carrier family 36 member 4): involved in, IEA
- SLCO3A1 (solute carrier organic anion transporter family member 3A1): involved in, IEA; ISS

GO term: tryptophan transport
The directed movement of tryptophan, 2-amino-3-(1H-indol-3-yl)propanoic acid, into, out of or within a cell, or between cells, by means of some agent such as a transporter or pore.
Identifier: GO:0015827
Parent terms: is a amino acid transport; is a aromatic amino acid transport
